Cell type: Melanocytes, Retina
Species: Homo sapiens
Database: singleCellBase
Papers: Single-cell transcriptomics of the Human retinal pigment epithelium and choroid in health and macular degeneration
Tissue: Retina

Markers, PMID 31712411 (1):
MLANA
